Phenotype: abnormal tear production
Species: Mus musculus
Database: Mouse Genome Informatics, Mammalian Phenotype annotations of single-gene genotypes
Description: an anomaly in the amount of fluid produced in the eye
Identifier: MP:0020218
Synonyms: abnormal lachrymation; abnormal lacrimation; abnormal tear secretion; lachrymation abnormality; lacrimation abnormality
Parent terms: is a abnormal eye physiology
Child terms with annotated genes: excessive tearing (9); chromodacryorrhea (1); increased tear production (2); decreased tear production (9)

Genes whose perturbation gives this phenotype (1):
- Sod1 (superoxide dismutase 1, soluble): Sod1<tm1Leb>/Sod1<tm1Leb> PMID:25036096

Further genes annotated to more specific terms (19):
- Acta1 (actin alpha 1, skeletal muscle)
- Adcyap1 (adenylate cyclase activating polypeptide 1)
- Aire (autoimmune regulator)
- Aqp5 (aquaporin 5)
- Awat2 (acyl-CoA wax alcohol acyltransferase 2)
- Ccl21a (C-C motif chemokine ligand 21 (serine))
- Far2 (fatty acyl CoA reductase 2)
- Hsd3b6 (hydroxy-delta-5-steroid dehydrogenase, 3 beta- and steroid delta-isomerase 6)
- Id3 (inhibitor of DNA binding 3)
- Idnk (IDNK gluconokinase)
- Kcna1 (potassium voltage-gated channel, shaker-related subfamily, member 1)
- L1cam (L1 cell adhesion molecule)
- Ltbp3 (latent transforming growth factor beta binding protein 3)
- Nfkbiz (nuclear factor of kappa light polypeptide gene enhancer in B cells inhibitor, zeta)
- Nrtn (neurturin)
- Nsun2 (NOL1/NOP2/Sun domain family member 2)
- Rad23b (RAD23 homolog B, nucleotide excision repair protein)
- Ror2 (receptor tyrosine kinase-like orphan receptor 2)
- Spns2 (SPNS lysolipid transporter 2, sphingosine-1-phosphate)
